Organism: Xenopus tropicalis
Source: Gene Ontology annotations
Aspect: biological process
Evidence codes: IEA electronic annotation

Genes annotated directly (1):
- cdkal1 (CDK5 regulatory subunit associated protein 1-like 1): acts upstream of or within, IEA

GO term: tRNA methylthiolation
The addition of a methylthioether group (-SCH3) to a nucleotide in a tRNA molecule.
Identifier: GO:0035600
Parent terms: is a tRNA modification
